SMAD4 (human)
Homo sapiens, Enrichr library TRANSFAC and JASPAR PWMs

Set type: genes with a predicted binding motif of a transcription factor near the promoter
Resource: http://jaspar.genereg.net/html/DOWNLOAD/

Genes (1542):
SMAD2, ORC5, RBM25, MTHFD2L, SERPINB9, AFAP1L1, BAZ2A, TNFSF9, LYST, ACTMAP, NTRK2, NT5DC1, SIN3A, DTNA, CLDN1, PSMA8, LINS1, STXBP4, IRX3, CAMK1G, TMEM94, PCNA, BTBD1, RAB3B, GBP4,
FCHSD2, USP28, ITGA2, SURF1, CPLX4, TTC39B, MOV10L1, ZNF516, GHR, EXOC6, CIDEC, FBXO34, GPR171, WRN, SEPTIN9, NEU4, NRK, ROBO1, FXYD2, PKLR, MITD1, SPECC1, C1orf122, SLC17A2, BDKRB1,
TUFT1, ACYP1, VIM, ARHGDIG, DCTN4, CA7, CNPY2, GSDMC, SULT1A4, TEX47, TAF1A, MYO16, RNFT1, SUMF2, ENTREP1, PNLIP, GRID1, RAB3IP, C16orf46, CEP43, TRIM43, PMFBP1, MUC17, IGFL4, EML4,
BEX1, SVIL, KCNJ14, EPN3, EP400, ADAT1, NOS1, KRTAP9-9, C1orf35, SLC35A2, AP1G2, WDR31, SLC7A13, SUSD1, TAC1, LOC391322, INSC, PLG, AP3M1, APRG1, ALDOA, AHNAK2, PTPN7, INAVA, PHF3,
FBLN2, KIAA0319, APC, LYSMD2, CLLU1, GSK3B, RNASE4, HTR7, NDNF, IDI2, GCDH, FAM50A, GCFC2, HAVCR1, PCDH17, HTN3, CD247, GDF2, PTAFR, LARP4B, POLD2, LOC55908, TENT5B, SLC12A6, PADI3,
SELENOI, CHRM2, MED29, CHKB, KRT16, MYC, SETBP1, PRPH2, GMPR2, SYNDIG1L, GCLC, VAV2, ABHD2, HAPLN1, ILF3, MAB21L4, AMHR2, CDK5RAP1, MUC2, WBP11, CC2D1B, DNAJA1, ORMDL1, BAX, RNASEH1,
ST6GAL2, IKBKB, OXCT2, S100P, EXTL3, TPD52, IL31, RASSF8, RGS5, TBC1D14, CA12, YTHDF3, KRIT1, EGFR, HMOX1, TNNI3, SMOX, IFI30, LYZL4, ZNF507, ARHGEF1, AHDC1, SRPX2, GRM5, SLC14A1,
LINC02914, UEVLD, PDP2, IGSF21, PCDHA9, CCNJL, SCNN1D, GGTLC2, UBR7, PRXL2C, LINC01588, PPARGC1A, GPR37L1, GPR26, SGO1, RUNX3, TH, PHF12, PRAMEF15, RCN3, LMO2, AP5M1, MET, CYB5R3, IRF4,
ARHGAP22, PTK2, SWSAP1, MXI1, P2RY10, LAMA3, RHOB, WBP2, SLC7A7, TP63, FBLIM1, TMA7, MBOAT2, UBE2M, AMY2A, CFAP46, RPS9, IFI27L2, ZSCAN31, ZNF597, IFT27, ENTPD7, CHAMP1, ACAD11, ZFP3,
IL32, PUF60, LENEP, ADAMTSL1, SPHK2, CLEC14A, PRKAG1, HEPH, INPP5E, COL2A1, ZNF581, RAB35, SCNN1A, SLC39A13, SLC37A3, NMT1, MYO6, CAPN9, EPHB1, FOLR2, TNFSF4, TMEM200B, CCDC102B, CC2D2A, APOL1,
ADD3, CELSR3, PLP1, ZGLP1, KAT6B, RDH13, ACO2, FOXS1, MAGEC3, NSMCE1, ZNF138, NPS, SH2D6, KLHDC4, AGAP3, HIBCH, COL6A2, DCANP1, HLA-E, KLF10, SLC9A6, IFIT2, NIBAN1, KCNS2, VEGFD,
S100A16, CASP14, GAS2, BMP2K, CSNK2A1, PLGLB2, TP73, KLK9, SACS, NRXN1, MFSD12, PIKFYVE, FSD2, UNC5C, AUTS2, KLK14, IFI44L, ARAP2, SMPDL3A, KRTAP17-1, NGDN, LYPLA2, SMIM11, BCS1L, GKAP1,
FCF1, KLC4, BTBD9, EBI3, PTRH1, TMPRSS11BNL, LAT, PRR3, TRIP6, FBXO16, ZBTB33, CACNG2, CAGE1, SMARCA1, WNT5A, SNCA, C1QL2, HCP5, SLTM, UBE2E3, ITM2C, EGR3, OR4F13P, ABCA6, B3GALT6,
SUPT6H, CAPSL, GHRH, FBXL15, ENDOU, RAB5C, HPSE2, CNOT6, ZC4H2, ISOC1, FFAR4, DPY19L3, RBCK1, PAX2, FAM193B, OBSL1, CORO1A, ACTL6B, UQCC2, APOBEC3A, CERT1, ITPK1, IFNGR2, GTF2H1, PTGDR,
CREM, FAM220A, DOCK6, CRYZL1, SLX1B, SGCB, IL27, ELK1, UGDH, ACKR2, HAS1, TIMP4, HHATL, DENND1C, DMWD, PIM3, NDUFA9, EPOP, SAPCD1, HSPB3, MOB3B, GUCA2A, LAMA4, KIF9, POU5F1B,
RARG, ZNF706, DDOST, EFR3B, RASGRF1, ST3GAL4, DHCR24, CUL3, RPS26, CALCR, ASB1, KCND3, GBA1, PTH2, EML3, KCNV1, PTPN3, LPCAT2, CCN1, LOC402778, HDAC7, FUT3, ZFYVE16, MPHOSPH10, NCF1,
GAA, MYO1B, NDUFB6, KIF25, MCTP2, TSPO2, UBE3B, OLFM1, UNC5CL, ZBTB14, CIRSR, ANKRD46, WFDC10B, KIF16B, FAM25A, RASSF1, GSK3A, DNAAF4, KCNIP1, CYB5D1, BHLHE23, FRMD4B, FOXA1, EPHB3, VPS16,
CCDC198, BOK, PTH1R, NT5C2, TOR1AIP2, BLCAP, FGL2, KCTD2, CSRNP3, ZNF816, LOC388630, HCN2, DCAF7, PDYN, TTYH2, TBC1D10A, MBIP, MYCL, COMMD10, CT62, MTRES1, ZFHX4, CHD8, KAT6A, HIRA,
STXBP2, SLAMF8, KIR2DL2, DENND3, MAP2, IFNA4, CSF3, ARMC2, GULP1, PRY2, PATE3, FHL1, ARHGEF5, SLC13A3, NMNAT2, MRPS24, SORBS2, MLN, PGF, NTNG1, MCM4, PRAMEF4, CDKN2B, ZNF518A, HAUS3,
HLA-DPA1, TMEM14C, RETN, SERPINC1, ZPBP2, ZNF564, TARM1, HSPG2, TEX101, SIRAL2, TPRA1, EVI5, ANKRD24, DNAI2, C17orf58, NR2F6, METTL1, SLC4A11, RHPN2, ZNF264, UNC119B, PRMT2, LIMS1, SFTPB, ASPA,
RTKN, LMBR1L, VSIG4, BCAP29, EME1, RPS6KA4, TMEM128, MX1, COLQ, ACVRL1, MID2, IP6K2, LIMA1, PRELID1, COQ8B, EPHA2, TMPRSS6, ZNF860, CNBP, EYA3, FGF1, HVCN1, TMEM130, KLHL13, MSR1,
GALNT9, NFIX, ZRANB1, DMC1, NDRG1, C10orf95, ATP6V1B1, PPP1R27, ANKAR, HOXB2, ARPIN, HRH3, ZDHHC16, MCOLN3, DRICH1, TTC31, ALDH3A1, CENPM, CD1B, DCLRE1C, KLK15, SERPINE1, SYT15, SRSF2, GPKOW,
SFN, POLR1A, SMAD6, TRAPPC8, GOLGA6L6, SLC35H1, TMEM119, STATH, PRDX1, RPS13, KLK6, REST, UVRAG, LIMS3, TSC22D4, CLU, CNPY1, CYP2C8, SNRPA, ZBTB7C, TMPRSS15, SPPL2A, FSCN1, TAF1B, SLC30A1,
BCL7C, NHLRC2, RBP7, CHRNA9, RIDA, UCKL1, RAB11FIP4, KLHL33, RAB5IF, RNF6, ATP6V1C1, PSMB7, CMTM3, CLK3, SERP2, PRLR, ALPL, BATF, PLAAT3, CSNK1D, TRIM29, CSNK1E, LOC150786, LRFN3, RASA3,
SPN, TRDN, C1orf162, C8orf44-SGK3, WNT10B, ZNF823, GON4L, MED10, NAT1, DHRS9, SMG9, FLNC, MANEAL, BIN3, CCDC93, CSPG5, LFNG, TMBIM1, ADAM28, FLG, UBE2Q1, KRTAP9-8, APEX1, OSTM1, JMJD8,
C1RL, PCDHGA8, FGF3, PDCD4, NECTIN2, SEPHS2, MPIG6B, GRIK1, XG, TDRD9, SEMA4A, RPIA, RPLP1, RASL11B, MINDY1, HSPA12B, PPIL6, MMRN2, RBFOX1, WDR44, SPSB2, CLDND2, AVPR2, TPSB2, DACT1,
EVA1A, ARHGDIA, ZNF470, CRYBA1, RCC1, CTSH, MYOZ1, NDC1, TRPV1, SLC28A3, DAP, ABCC9, AMN1, SUSD6, AP1G1, PATL1, OR9Q1, PLCH1, KIRREL1, CSDC2, CD14, TP53BP1, MLC1, HEATR4, NRXN3,
C6orf52, ALG3, PDCD2, IYD, SLC51A, MRPS30, SERPINA10, NKX2-1, WNT5B, PRY, ZNF583, LMTK2, SLC35B1, NDUFB11, C12orf71, GAGE12D, CDK2AP1, ITIH1, CLEC12A, GTPBP4, PSG1, MARCHF3, UTP3, GLI3, CALHM3,
CNDP2, IL6R, TLDC2, TRAPPC3, SLC23A3, FUCA1, GNB1, SRRM5, PUM2, PIGF, TMEM131, IZUMO4, COL18A1, S100A14, RAD51AP2, PHIP, PTMS, DOCK8, HSD17B3, ART5, XKRYP7, FBXO22, NOXO1, C18ORF21, OCA2,
AMPD3, GFRA1, HYPK, DDTL, UBA3, CDON, GCNT1, JOSD2, CYP3A7, BANF2, APBA3, RUBCNL, DRC10, SEC11A, LRRC32, ZNF444, PLCG2, NUP205, SIGLEC12, ABCC1, ACKR3, TTC39C, SRXN1, C9orf43, CDC27,
CPNE4, FOXP4, BRSK2, SNORC, ATP6AP2, MT4, PRL, CCDC28A, MKRN3, LOC647589, IGFL1, RPS4Y1, PRMT2IP, LY9, H2AC1, MDK, PHLDB3, HCRTR1, CUTA, GASK1B, AMIGO2, IFI6, WHR1, CCNT2, ZBTB43,
KRT3, TMUB2, NPEPL1, MBOAT1, CD33, CPA5, BHMT2, ATP5F1B, ENTPD3, GIGYF2, IL34, NRIP2, LILRB3, DYRK1A, PNN, ZZEF1, GART, SFTPC, CORO1B, SGSH, AKIP1, NLRP12, POGK, CH25H, PXMP4,
KRABD4, ACOT13, KRTAP9-3, MXD3, AMPD1, ABL2, GAK, PDZRN4, BEND7, UBE2J2, SDR9C7, MC1R, TRIM43B, LZTS1, ANPEP, GLRX3, NONO, CRYBB3, PDGFD, RP1, PRH2, KRTAP9-2, CTDNEP1, ZNF431, TSSK6,
SH2D5, SPATA31D3, CARD14, TVP23B, JAKMIP2, MIS12, MAST4, CMTM6, PSMB3, GTPBP2, GABRG1, RGL4, SLCO5A1, MPPED2, BACC1, SLC2A8, FCAMR, CRYGD, CHTOP, GKN1, SLC39A2, XCR1, NF1, SERINC2, CLVS1,
CNR2, CRX, LOC100128071, OGFOD3, SCPEP1, MTAP, RIPOR1, OR4C13, SLC28A1, ITSN2, CA9, MTX3, AHCY, PSMB4, PRPS1, SEC24B, CTSW, KIAA1671, TULP1, PIK3R1, GCNT2, RASA4, PHF10, DYNC1I1, EPN1,
RNF11, SIGLEC7, FMR1, ABHD6, TLR7, NNAT, ELF5, GTF2IRD1, RTEL1, GRPR, TMEM40, FKBP8, PSG11, PSMA4, HAUS4, EFEMP1, ALCAM, SPRR2A, HDHD5, ATXN7L1, TMEM212, WWC1, SEC22C, S100A1, PDE1C,
TRIM16, GSTO1, LDLRAD4, HRNR, VAMP1, SNX24, FOXL2, SEPTIN7, TMEM156, TMEM126B, MTMR11, STXBP5L, RUNDC1, VEGFA, INO80B, CRHR2, SAXO1, CEND1, DMTN, ATP6V0A2, ZSCAN25, PLCD1, RPL13A, C1orf54, DNAH1,
TSKU, MMP28, JCHAIN, SERPINA3, CDH16, ERAP1, NCOR2, TRMT10C, CNTN6, CHMP2A, DTX1, PCCB, CCR9, FOXN1, MMP9, SLC25A29, GPR39, PLIN5, HTN1, SOX5, LY6K, CPZ, MRGPRX1, GATD1, EXTL2,
ATP2C2, WBP1L, FABP3, LCN10, MS4A8, ITPKC, ARHGEF35, FBXO21, RGPD6, MAPRE1, IER3, WHAMM, BBOX1, PDZD4, TPSD1, THOC1, ACTN2, VWA3A, LEF1, NT5C1B, ATP2C1, BTN2A1, MICU2, SPTBN5, PXN,
BBS2, MPHOSPH6, IVL, TACC2, WFDC2, ABR, UGT2B4, ITGAV, FHL5, RPS6KL1, FGL1, RNF180, GAS7, SLC9B1, LMNA, FAT2, CSF2, FILIP1L, TNNC2, LY96, PSMD13, MYBPH, NOX4, NCKIPSD, KLK11,
MERTK, BDP1, SGK2, MTRNR2L4, CSNK1G3, APOL4, ABCB4, UTP4, LYNX1, SLC24A4, CTDP1, JAM3, RCOR2, SEC13, NT5C1B-RDH14, PPP2R2B, LRRC20, SEC61A1, KCNA10, ANLN, VMA12, MACROD1, TTLL1, FDX2, TMEM205,
TMEM164, KCNJ16, SP140L, CCNYL1, DGKK, ECE1, PAPSS2, TUBB3, GRM6, SIRT5, SLC25A12, LARS1, TLX1, MLH3, TDRD10, MSX2, GTF3C1, GABRB3, PON2, PDE3A, ERCC1, VASP, KCNS1, DISC1, NXPH4,
NEK6, SLC25A4, XYLB, ARRB2, FRA10AC1, XAB2, MRPL12, LPP, KCNK10, SLCO2B1, TSC22D1, SPATA22, XYLT1, FAAP100, PLB1, TTC8, PBX1, ICAM1, HYCC2, MYADML2, GOLGA6L10, SCRN1, MRRF, C3, FGF13,
ZNF624, ITGB4, SPTB, KCNK15, TLE5, TSC22D2, C8B, ANAPC7, TNRC6B, KIFAP3, LRRC43, TTN, CAMSAP3, PKMYT1, SLC2A4, ATP5F1D, SLC5A3, FFAR1, GNG10, ZNF92, NLGN2, GDF15, PLGLB1, JPH2, CYP2F1,
WNT10A, ALAS2, PGLYRP3, ZMAT5, PI15, RTL3, SEMA3C, GOLGA6L9, PIK3R5, TTC9B, CMIP, TMEM91, RRS1, GIT1, LURAP1L, UBQLN1, PCF11, TEP1, ARSA, SUV39H1, CAPN2, IL16, MMP13, CERS4, GPAM,
TNK2, ZC3HAV1L, AK3, LTBP3, ELF3, PRSS56, MYBPC1, TPO, NSUN6, AMMECR1, F2RL1, ZUP1, MGRN1, NBL1, IBTK, C1QC, FAM217B, EMID1, LSM14A, ERG, MYL3, KLHL29, C2orf81, ACAD10, XKRY,
STAB1, AQP2, VAC14, C12orf60, GPSM1, PPAN-P2RY11, SRPX, SYNGR1, SEC14L1, RANGRF, ABCA10, FAM53C, YJEFN3, CNBD1, ZNF540, KCNA3, SPARC, COASY, GPRC5C, ALDH5A1, CNTF, DRD2, TALDO1, EMP1, PIM1,
SEC61B, ADIG, HIPK4, NDUFA13, NGRN, BSDC1, BPIFA2, IFI35, CORO2A, MED8, HACD1, ATN1, SERPINA1, STAT4, NEB, PPFIBP1, REPIN1, IGLL1, COL6A1, DIDO1, PYGL, THOC6, PPDPF, SEL1L3, LSS,
NUTM2F, TP53I11, CST11, MAGEA2B, TMEM258, ATP5PF, WRAP73, TOR2A, FABP6, LOC100130890, NAA16, SHISAL2A, MARK2, ACIN1, ZFYVE27, SELENOO, PLPP7, XIRP1, BTBD18, FZD4, F11R, ILK, MPI, ZFP36, SOCS7,
CHST14, DNASE2B, ZNF502, SON, CDH8, UBE2QL1, TMEM198, MXRA5, VPS13D, ZYX, ATP2B2, RPS2, HBS1L, GCA, TFDP3, LYPD5, CGREF1, SLC27A1, PTGR3, CAND2, USP14, OTUD4, C2CD4D, C14orf39, DTNB,
UBE2F, PRR27, CACNB4, SNAP47, SH3RF1, ANK3, MTRNR2L1, CAP1, DSCC1, TCF4, HPD, CRCP, CLPS, CYTH4, UBE2D1, PRR5, APOBEC2, C21orf58, MRPL46, NEDD4L, TGFB2, PITX2, SMPD4, STK36, CFHR4,
ATPAF2, KIF21B, RPL39, SULT2B1, RHBDD2, ACOT12, GPR139, ADPRS, CD69, TRIQK, SPINK7, FBXL17, CDC14B, DUSP13B, ASTN1, ASB7, PITPNB, DCD, IRAK1, MGLL, GAGE1, FKBP1A, WDR37, ETFRF1, MFF,
CCDC85C, GALK2, MKKS, ELAPOR2, EIF3M, EFCAB13, KBTBD12, DDT, VN1R2, SRSF10, RPL15, USH1C, MFHAS1, RAB12, CLUH, GOLGB1, RUSC2, ADGRG6, TSPOAP1, GZMM, ZNHIT2, TRIM17, CBARP, DEFB123, OSBPL6,
CAPNS1, ATP5F1A, SPARCL1, BDNF, PTPRN2, TOPBP1, MND1, PRTN3, IDH3B, MAB21L3, C19orf73, TACO1, GGNBP2, ECE2, FKBP14, SLC28A2, RIOX1, ANKMY1, FGGY, TNFSF15, TPCN1, TSPAN1, RAB7A, ZBTB12, RNF186,
DCTN3, PDE2A, TMEM175, MYO1A, RPS6KA6, AGK, SEPTIN5, SLC8A1, CASD1, KDELR2, YARS1, EGR2, GRIN2B, CDV3, SPEM2, AMT, ADO, NLRP3, CDKN1A, FUT6, TSPAN10, FMR1NB, CPLANE2, RGR, THEMIS2,
FHIT, PPIAL4A, USP48, KRTAP3-2, H4C14, GNGT2, SYT11, PTPRR, POU6F2, GPRASP3, HES3, PLEKHJ1, DTHD1, ZBTB32, SCN5A, B3GALT1, MYO10, MEIS2, RASIP1, PAQR6, TERF2, PRR7, MRPS12, HHIPL1, GRIK5,
ZMYND19, IFNLR1, CCT8L2, C19orf12, ASAP1, EGF, KIF17, INKA2, IL11RA, ADAM2, ZNF248, GMCL1, LSM5, TRMT10A, DGCR6, CHRNA6, ZMYM3, ARB2A, ACE, DUS2, DEFB4A, MARVELD2, NRCAM, SPAG1, VWA1,
SLC35A4, TCF24, EHMT1, SCN1A, CLIP4, INPP4B, SNX1, FOLR1, ARHGAP15, LAT2, IL21R, ZDHHC11, SMIM29, ZNF133, SLC23A2, CASKIN2, LCN6, IFT54, ZNF837, MTFMT, ZGRF1, CORO2B, BBC3, MRPL40, TSHR,
ZNF135, RAP2B, ARL3, OCSTAMP, RBM47, KCTD1, CEMIP, USP42, AGXT2, CD109, CNTN2, SLC12A9, IL20RB, SCIMP, RABL3, HES2, LHX8, PEX5, PDE4DIP, TRIM14, AICDA, LINC02901, HMGN5, CENPF, LOC646851,
LOC389333, APBB2, YY1AP1, DLGAP1, TP53AIP1, BAIAP3, ERICH5, PSG3, SEPSECS, DMBX1, KRTAP11-1, ENSA, SYNGAP1, NIP7, CD1D, DGKD, INF2, PAX3, BTBD3, ISLR, RECQL, KCNK5, CES5A, STARD4, CENPP,
TMEM185A, MYG1, FBXL22, CLUL1, PSMB8, DUSP5, DMD, NRL, FADD, ABCG4, SELENOP, BPIFA1, NCOA1, NT5DC3, TRNAU1AP, GPM6A, PIGN, ZBTB47, TLE2, KLC1, DDX42, PDE4A, CTF1, CAPN3, CCNQ,
GNAL, ALPK2, GRIN2D, NOSTRIN, ALDH1A2, ZMIZ2, IFIT1, PTGES, EEFSEC, STK26, IGLL5, IL17REL, B3GAT2, PRAMEF9, ATAD3A, NCEH1, NRXN2
